Organism: Caenorhabditis elegans
Source: WormEnrichr library Coexpression Predicted GO Biological Process 2018
Set type: genes predicted for the term from their co-expression with genes already linked to it

Genes (151):
abts-3 ace-2 acn-1 acy-3 adt-2 aex-3 aldo-1 alp-1 asb-2 atf-4 B0198.3 bar-1 blmp-1 bus-8 C05C8.7 C14H10.3 C18B2.5 camt-1 catp-5 cccp-1 ceh-18 che-12 cka-2 clip-1 cnnm-1
col-128 cpna-1 cpna-5 ctsa-2 ctsa-3.1 daf-12 deb-1 dep-1 dlk-1 dpy-2 dpy-8 dpyd-1 dre-1 dyc-1 eff-1 egl-13 egl-15 egl-19 egl-44 egl-8 eps-8 exc-7 F21D12.3 F43B10.1 fozi-1
frm-3 fut-8 gar-2 gas-1 gbb-1 gbb-2 got-1.2 gpa-17 gsa-1 haf-4 haf-9 hif-1 hlh-30 immt-1 jph-1 kcc-2 kin-1 kin-2 kin-29 let-653 lev-1 lgc-34 lgc-39 lin-14 lin-18
lin-2 lin-42 madd-4 mca-2 mec-1 meic-1 mlc-1 mrp-1 mup-2 myrf-1 nekl-3 nep-2 nhl-1 nhx-9 nkb-3 nlg-1 pat-12 pat-2 pde-1 pde-4 pde-6 pept-1 plc-1 pry-1 ptl-1
R07E3.1 rbf-1 rig-6 rrc-1 sad-1 saeg-1 sams-1 sdha-1 sem-4 slo-1 slo-2 snf-3 soc-2 sol-1 syd-1 T12E12.6 tag-343 tax-6 tmc-1 tom-1 tpa-1 trak-1 tsp-14 twk-8 unc-10
unc-103 unc-105 unc-13 unc-14 unc-18 unc-2 unc-36 unc-41 unc-43 unc-49 unc-52 unc-53 unc-58 unc-64 unc-7 unc-79 unc-80 unc-82 unc-83 unc-9 vab-19 vha-12 vha-16 vha-20 ZC190.4
zfh-2

Gene set: positive regulation of eating behavior (GO:1904000)
